Organism: Danio rerio
Source: FishEnrichr library GO Biological Process 2018
Set type: genes annotated to a Gene Ontology biological process

Genes (11):
atp1a1a, atp1a1b, atp1a2a, atp1a3a, atp1b1a, atp1b1b, atp1b2a, atp1b2b, atp1b3a, atp1b3b, atp1b4

Gene list: sodium ion export (GO:0071436)
